15963930-Table1
Homo sapiens, Harmonizome dataset GeneSigDB Published Gene Signatures

Study: PMID:15963930
Link: http://genesigdb.org/genesigdb/signaturedetail.jsp?signatureId=15963930-Table1
Set type: PubMedID
Association: gene-PubMedID associations by PubMedID of publication reporting gene signature
Measurement: association by data aggregation

Genes (29):
- CASP8AP2 (caspase 8 associated protein 2)
- FADD (Fas associated via death domain)
- CRADD (CARD and death domain containing adaptor protein)
- BNIP3 (BCL2 interacting protein 3)
- DPF2 (double PHD fingers 2)
- MOAP1 (modulator of apoptosis 1)
- CASP8 (caspase 8)
- BCL10 (BCL10 immune signaling adaptor)
- BCL2L13 (BCL2 like 13)
- TNFRSF6B (TNF receptor superfamily member 6b)
- PERP (p53 apoptosis effector related to PMP22)
- CASP4 (caspase 4)
- ANK2 (ankyrin 2)
- PDCD6 (programmed cell death 6)
- RIPK2 (receptor interacting serine/threonine kinase 2)
- TRADD (TNFRSF1A associated via death domain)
- CASP7 (caspase 7)
- GADD45A (growth arrest and DNA damage inducible alpha)
- BNIP1 (BCL2 interacting protein 1)
- DFFA (DNA fragmentation factor subunit alpha)
- BNIP3L (BCL2 interacting protein 3 like)
- CASP1 (caspase 1)
- PDCD4 (programmed cell death 4)
- TNFRSF21 (TNF receptor superfamily member 21)
- BIRC5 (baculoviral IAP repeat containing 5)
- CFLAR (CASP8 and FADD like apoptosis regulator)
- TANK (TRAF family member associated NFKB activator)
- TNFSF9 (TNF superfamily member 9)
- NFKB2 (nuclear factor kappa B subunit 2)
